# actin filament depolymerization

Organism: Macaca mulatta
Source: Gene Ontology annotations
Aspect: biological process
Evidence codes: IBA biological aspect of ancestor; IEA electronic annotation

Disassembly of actin filaments by the removal of actin monomers from a filament.

Genes annotated directly (7):
- CFL2 (cofilin 2): involved in, IBA; IEA
- DSTN (destrin, actin depolymerizing factor): involved in, IEA; IBA
- MICAL2 (microtubule associated monooxygenase, calponin and LIM domain containing 2): involved in, IEA; IBA
- MICAL3 (microtubule associated monooxygenase, calponin and LIM domain containing 3): involved in, IEA; IBA
- TLR9 (toll like receptor 9): involved in, IBA
- TWF1 (twinfilin actin binding protein 1): involved in, IBA
- WDR1 (WD repeat domain 1): involved in, IBA

Genes annotated directly: involved in, IEA (4):
CFL1, GSN, MICAL1, VIL1

Identifier: GO:0030042
Synonyms: actin depolymerization
Parent terms: is a actin polymerization or depolymerization; is a protein depolymerization
